Organism: Homo sapiens
Source: Enrichr library DisGeNET
Set type: genes associated with a disease
Resource: https://www.disgenet.org

Genes (40):
- PRSS1 (serine protease 1)
- RIPPLY1 (ripply transcriptional repressor 1)
- SPINK1 (serine peptidase inhibitor Kazal type 1)
- CD14 (CD14 molecule)
- HSPA1B (heat shock protein family A (Hsp70) member 1B)
- CELA2A (chymotrypsin like elastase 2A)
- PRSS2 (serine protease 2)
- GSTM1 (glutathione S-transferase mu 1)
- CCK (cholecystokinin)
- PTHLH (parathyroid hormone like hormone)
- NUP62CL (nucleoporin 62 C-terminal like)
- CASP9 (caspase 9)
- BCAR1 (BCAR1 scaffold protein, Cas family member)
- DNAAF6 (dynein axonemal assembly factor 6)
- ADH1C (alcohol dehydrogenase 1C (class I), gamma polypeptide)
- ADH4 (alcohol dehydrogenase 4 (class II), pi polypeptide)
- UGT1A7 (UDP glucuronosyltransferase family 1 member A7)
- EIF3A (eukaryotic translation initiation factor 3 subunit A)
- AKR1A1 (aldo-keto reductase family 1 member A1)
- ADH1B (alcohol dehydrogenase 1B (class I), beta polypeptide)
- ALDH2 (aldehyde dehydrogenase 2 family member)
- RNF128 (ring finger protein 128)
- CTRB1 (chymotrypsinogen B1)
- CYP2E1 (cytochrome P450 family 2 subfamily E member 1)
- ABCB1 (ATP binding cassette subfamily B member 1)
- LAMP2 (lysosome associated membrane protein 2)
- CLDN2 (claudin 2)
- TBC1D9 (TBC1 domain family member 9)
- REG3A (regenerating family member 3 alpha)
- NAT2 (N-acetyltransferase 2)
- DECR1 (2,4-dienoyl-CoA reductase 1)
- GSTT1 (glutathione S-transferase theta 1)
- LPL (lipoprotein lipase)
- DDI2 (DDI proteasomal shuttling factor 2)
- TBC1D8B (TBC1 domain family member 8B)
- EFHD2 (EF-hand domain family member D2)
- MORC4 (MORC family CW-type zinc finger 4)
- CEL (carboxyl ester lipase)
- CTRC (chymotrypsin C)
- CFTR (CF transmembrane conductance regulator)

Set: Pancreatitis, Alcoholic
